# azathioprine

Organism: Homo sapiens
Source: DSigDB
Evidence: approved drug, ChEMBL activity

Targets (10):
- ATAD5 (ATPase family AAA domain containing 5): Potency 205.9 nM
- CYP1A2 (cytochrome P450 family 1 subfamily A member 2)
- CYP2C19 (cytochrome P450 family 2 subfamily C member 19)
- CYP2C9 (cytochrome P450 family 2 subfamily C member 9)
- CYP2D6 (cytochrome P450 family 2 subfamily D member 6 (gene/pseudogene))
- CYP3A4 (cytochrome P450 family 3 subfamily A member 4)
- HBB (hemoglobin subunit beta): Potency 1995.26 nM; Potency 1584.9 nM; Potency 2511.9 nM; Potency 316.2 nM
- IDH1 (isocitrate dehydrogenase (NADP(+)) 1): Potency 4109.5 nM
- NFE2L2 (NFE2 like bZIP transcription factor 2): Potency 37578.0 nM; Potency 27306.0 nM
- TP53 (tumor protein p53): Potency 28183.8 nM; Potency 25118.9 nM
